Gene set: gray matter heterotopias
Species: Homo sapiens
Database: Harmonizome dataset HPO Gene-Disease Associations
Description: Gray matter heterotopia is a neurological disorder caused by clumps of grey matter being located in the wrong part of the brain. It is characterized as a type of cortical malformation. The neurons in heterotopia may appear to be normal, except for their mislocation; nuclear studies have shown glucose metabolism equal to that of normally positioned gray matter. The condition causes a variety of symptoms, but usually includes some degree of epilepsy or recurring seizures, and often affects the brain's ability to function on higher levels. Symptoms range from nonexistent to profound, in which case heterotopia can result in severe seizure disorder, loss of motor skills, and mental retardation. (Human Phenotype Ontology, HP_0002281)
Link: http://compbio.charite.de/hpoweb/showterm?id=HP:0002281
Set type: phenotype
Association: gene-phenotype associations by mapping disease genes to disease phenotypes
Measurement: association by data aggregation

Genes (6):
FMR1, OFD1, ARFGEF2, KAT6B, GPSM2, DHCR7
